Organism: Mus musculus (genes given as human orthologs)
Source: Harmonizome dataset MPO Gene-Phenotype Associations
Set type: phenotype
Association: gene-phenotype associations from phenotyping studies of knockout mice
Measurement: association by various assays depending on phenotype

Genes (11):
GFRA1, PHOX2B, OTX2, ASCL1, GFRA2, RET, DBX1, KDM6B, NRTN, NEUROG2, PHOX2A

Gene set: abnormal parasympathetic system morphology
any structural anomaly of the part of the autonomic nervous system that innervates smooth muscle, cardiac muscle and glands and generally acts to conserve resources and restore homeostasis, often with effects reciprocal to the sympathetic nervous system (Mammalian Phenotype Ontology, MP_0001033)
Link: http://www.informatics.jax.org/searches/Phat.cgi?id=MP:0001033
